Organism: Macaca mulatta
Source: Gene Ontology annotations
Aspect: molecular function
Evidence codes: IBA biological aspect of ancestor; IEA electronic annotation

Genes annotated directly (1):
- WIPI2 (WD repeat domain, phosphoinositide interacting 2): enables, IEA; IBA

Genes annotated directly: enables, IBA (4):
- ATG2A (autophagy related 2A)
- ATG2B (autophagy related 2B)
- SNX12 (sorting nexin 12)
- WDR45B (WD repeat domain 45B)

Genes annotated directly: enables, IBA; IEA (11):
- PLEKHA4 (pleckstrin homology domain containing A4)
- PLEKHA5 (pleckstrin homology domain containing A5)
- RUFY4 (RUN and FYVE domain containing 4)
- SESTD1 (SEC14 and spectrin domain containing 1)
- SNX3 (sorting nexin 3)
- SNX4 (sorting nexin 4)
- TECPR1 (tectonin beta-propeller repeat containing 1)
- WIPI1 (WD repeat domain, phosphoinositide interacting 1)
- ZFYVE1 (zinc finger FYVE-type containing 1)
- ZFYVE19 (zinc finger FYVE-type containing 19)
- ZFYVE26 (zinc finger FYVE-type containing 26)

Genes annotated directly: enables, IEA (25):
VPS13B HIP1 RUBCNL NCF4 PHLDA3 SH3PXD2B LANCL2 PLA2G4A RS1 DAB2IP DENND1A ZFYVE28 PLEKHF1 SNX19 RBSN PLEK2 PLA2G4E VPS36 SNX27 PLCZ1 SNX20 JPH2 SNX21 SNX13 WDR45

GO term: phosphatidylinositol-3-phosphate binding
Binding to phosphatidylinositol-3-phosphate, a derivative of phosphatidylinositol in which the inositol ring is phosphorylated at the 3' position.
Identifier: GO:0032266
Synonyms: phosphatidylinositol 3-phosphate binding; PtdIns-3-P binding
Parent terms: is a phosphatidylinositol phosphate binding
